cutaneous lupus erythematosus
Xenopus tropicalis, Alliance of Genome Resources disease annotations

A lupus erythematosus that causes skin lesions on parts of the body that are exposed to sunlight.

Identifier: DOID:0050169
Synonyms: subacute cutaneous lupus erythematosus
Parent terms: is a skin disease; is a connective tissue disease; is a lupus erythematosus
Child terms with annotated genes: Chilblain lupus (4)
Evidence codes: IEA electronic annotation

Associated genes (8):
- mhc2-daa (major histocompatibility complex, class II, DA alpha): implicated via orthology, IEA based on HLA-DQA1 (Hsa)
- anxa1.3 (annexin A1 gene 3): implicated via orthology, IEA based on ANXA1 (Hsa)
- cd40lg (CD40 ligand (TNF superfamily, member 5, hyper-IgM syndrome)): marker via orthology, IEA based on CD40LG (Hsa)
- ccr2 (chemokine (C-C motif) receptor 2): marker via orthology, IEA based on CCR3 (Hsa)
- anxa1 (annexin A1 gene 1): implicated via orthology, IEA based on ANXA1 (Hsa)
- XB22062350 (provisional ortholog of N-acetyltransferase 2): implicated via orthology, IEA based on NAT2 (Hsa)
- cd40 (CD40 molecule, TNF receptor superfamily member 5): marker via orthology, IEA based on CD40 (Hsa)
- trex2 (three prime repair exonuclease 2): implicated via orthology, IEA based on Trex1 (Mmu)

Further genes annotated to more specific terms (3):
LOC101730829, samhd1, LOC116407927
